# histone H3 ubiquitin ligase activity

Organism: Mus musculus
Source: Gene Ontology annotations
Aspect: molecular function
Evidence codes: IDA direct assay; IEA electronic annotation; ISO sequence orthology

Catalysis of the transfer of ubiquitin to a histone H3 substrate.

Genes annotated directly (1):
- Uhrf1 (ubiquitin-like, containing PHD and RING finger domains, 1): enables, IDA PMID:14993289; IEA; ISO

Further genes annotated to more specific terms (3):
G2e3, Hltf, Phf7

Identifier: GO:0141055
Parent terms: is a histone ubiquitin ligase activity
Child terms with annotated genes: histone H3K23 ubiquitin ligase activity (2); histone H3K18 ubiquitin ligase activity (1); histone H3K14 ubiquitin ligase activity (3)
